Pathway: Valsartan Action Pathway
Species: Rattus norvegicus
Database: SMPDB, Enrichment Map gene sets
Identifier: SMP0000165
Note: members projected from human orthologs

Genes (6):
Ace, Agt, Agtr1a, Gnaq, Gnb1, Ren
